Organism: Bos taurus
Source: Gene Ontology annotations
Aspect: cellular component
Evidence codes: IBA biological aspect of ancestor; IEA electronic annotation; ISS sequence or structural similarity

Genes annotated directly (8):
- SAR1A (secretion associated Ras related GTPase 1A): is active in, ISS; IBA; IEA
- SEC16B: located in, IEA; ISS | is active in, IBA
- MIA3 (MIA SH3 domain ER export factor 3): is active in, IBA | located in, IEA; ISS
- SAR1B (secretion associated Ras related GTPase 1B): is active in, ISS; IBA; IEA
- PREB (prolactin regulatory element binding): is active in, IEA
- SEC23A (SEC23 homolog A, COPII coat complex component): is active in, IBA | located in, ISS; IEA
- SEC16A: is active in, IBA | located in, IEA
- PLPP3 (phospholipid phosphatase 3): located in, ISS; IEA

Genes annotated directly: located in, IEA (5):
- YIPF5 (Yip1 domain family member 5)
- APOB (apolipoprotein B)
- TMED5 (transmembrane p24 trafficking protein 5)
- TFG (trafficking from ER to golgi regulator)
- LRRK2 (leucine rich repeat kinase 2)

Genes annotated directly: is active in, IBA (6):
SEC24B, SEC24A, SEC31B, SEC23B, SEC24D, SEC24C

GO term: endoplasmic reticulum exit site
An endoplasmic reticulum part at which COPII-coated vesicles are produced.
Identifier: GO:0070971
Synonyms: ER exit site; transitional ER
Parent terms: is a cellular anatomical structure; part of endoplasmic reticulum
